Gene list: abnormal corneal stroma morphology
Species: Mus musculus (genes given as human orthologs)
Database: Harmonizome dataset MPO Gene-Phenotype Associations
Description: any structural anomaly of the lamellated connective tissue of the cornea between the Bowman and Descemet membranes (Mammalian Phenotype Ontology, MP_0005300)
Link: http://www.informatics.jax.org/searches/Phat.cgi?id=MP:0005300
Set type: phenotype
Association: gene-phenotype associations from phenotyping studies of knockout mice
Measurement: association by various assays depending on phenotype

Genes (32):
- BMAL1 (basic helix-loop-helix ARNT like 1)
- CEP41 (centrosomal protein 41)
- CHST6 (carbohydrate sulfotransferase 6)
- CHUK (component of inhibitor of nuclear factor kappa B kinase complex)
- COL5A2 (collagen type V alpha 2 chain)
- COL8A1 (collagen type VIII alpha 1 chain)
- COL8A2 (collagen type VIII alpha 2 chain)
- CTNNB1 (catenin beta 1)
- DPT (dermatopontin)
- FOXE3 (forkhead box E3)
- GRIP1 (glutamate receptor interacting protein 1)
- GSK3A (glycogen synthase kinase 3 alpha)
- KAT14 (lysine acetyltransferase 14)
- KERA (keratocan)
- LGR4 (leucine rich repeat containing G protein-coupled receptor 4)
- LMX1B (LIM homeobox transcription factor 1 beta)
- LUM (lumican)
- MAN2B1 (mannosidase alpha class 2B member 1)
- MCPH1 (microcephalin 1)
- PAX6 (paired box 6)
- PEX3 (peroxisomal biogenesis factor 3)
- PLG (plasminogen)
- PLTP (phospholipid transfer protein)
- PSAP (prosaposin)
- PXDN (peroxidasin)
- RXRA (retinoid X receptor alpha)
- SLC4A11 (solute carrier family 4 member 11)
- SPNS2 (SPNS lysolipid transporter 2, sphingosine-1-phosphate)
- TCF7L1 (transcription factor 7 like 1)
- TGFA (transforming growth factor alpha)
- TGFB2 (transforming growth factor beta 2)
- ZEB1 (zinc finger E-box binding homeobox 1)
